PMC3806867-pone.0077232.s004.xlsx-VENNTURE Gene List UP-12
Homo sapiens, Enrichr library Rummagene signatures

Study: PMC3806867
Set type: gene sets mined from supplementary tables of open-access papers
Resource: https://rummagene.com/

Labelled up (172):
PDCD4 DDX42 SPIRE1 MAGT1 FILIP1L CHD9 PPP1R2 ABI1 PNPT1 INSIG2 REV1 MBD4 SEPTIN10 ERO1A ACAD11 CNOT6 OPA1 GTF2I IL10 AIRE DIAPH2 FMC1-LUC7L2 NFIA RAB5A COPA
NIPBL MAP4K4 KLHL42 ASAP2 METTL21A ST13P4 LMOD3 PPP1R2B CUL4B LRRFIP1 RASA1 UBXN2B ERCC5 LILRB1 HYPK ZFC3H1 DTWD2 CPD TMEM154 WDFY1 AHR ABCA1 ATM IQGAP1 SHCBP1
ZNF735 CNN3 THOC2 XRCC2 RESF1 FMC1 ITSN1 SLC25A43 TTC17 LRRFIP2 RBM17 CDK5RAP2 CRCP DUSP19 LILRA4 FSCN1 HSD17B7 ZNF486 HIBADH TUT4 CGGBP1 FBXO32 SHROOM4 POGLUT3 FHIP2A
GOLGA5 ZNF394 KIFAP3 MMD QRFPR MYOF CNOT8 SLMAP POFUT1 SLC35A1 ANO6 RPL7L1 IARS2 PPP2R3A AK3 CCDC125 ERLEC1 CSNK1G3 PYGL ZNF679 ARB2A NIPSNAP2 DENND4C LILRB2 LILRA3
KLHL20 CDK19 KYAT3 ST13P5 CHRNA5 GRIPAP1 ABRAXAS1 KLHL7 CYBRD1 GOLGB1 AKR1D1 CCNI CRBN DDX51 GNS TCFL5 SEC31A ZNF506 PRRC1 KCTD20 KCNH6 ARFGEF1 IGF2BP3 PPP1R2P1 SNRK
ZNF652 RAB22A ADD3 ARL16 SUCLG2 CDAN1 EIF2AK4 ITGAV VPS8 LILRA2 BASP1 CDC16 MON2 ARFGAP3 EDEM1 DNAJC24 EXTL2 PAK2 PPP3CB FBXO33 FBXL5 ST13 ZNF451 MYO9A OCIAD1
ARHGEF7 KLF11 BNIP3 SPIN1 CCDC91 ZNF722 PCYOX1 OSBPL1A IL18 OXTR PTPN12 BBS2 RNF103 LILRA6 LILRB5 HNRNPDL CAV2 BLZF1 LILRA1 RBL2 ZFP90 SCAF11
